# 219 min post first-cleavage Ce

Organism: Caenorhabditis elegans
Source: WormBase development annotations

The time period encompassing the 219th minute post first cleavage at 20 Centigrade with respect to Sulston's lineage tree.

Genes expressed at this stage: WBPaper00040986 (111):
nfyb-1, pax-3, vab-7, eef-1A.1, pbrm-1, lin-11, madf-10, hmg-1.2, hlh-1, cwn-1, ceh-41, pgp-3, alr-1, sdz-28, ttx-3, pgp-2, his-72, tlp-1, cdc-5L, mnm-2, ceh-43, rad-54.L2, C25D7.10, pha-4, sup-37,
tbx-38, lgmn-1, swsn-7, mel-28, irx-1, hlh-26, elt-1, tbx-11, pal-1, nhr-2, ref-1, nhr-23, tbx-8, mir-61, gadr-1, mml-1, B0310.2, nhr-25, zip-9, dhhc-10, ceh-36, nhr-67, ref-2, isw-1, tbx-37,
hlh-16, egl-5, elt-6, dmd-4, unc-130, ceh-21, ges-1, lin-26, tbx-35, tps-2, myrf-2, nhr-69, tbx-9, nhr-171, attf-4, lsy-27, nhr-57, saeg-2, hnd-1, lin-39, nhr-49, mab-5, elt-2, nhr-79, skr-8,
lin-13, rbm-26, cep-1, ceh-27, ceh-16, nob-1, T22C8.3, mep-1, sma-9, pros-1, nhr-68, dpy-31, mir-57, sdz-38, C50F7.5, dsl-1, lin-1, ceh-6, zip-8, F21D5.9, die-1, cnd-1, eor-1, F16B12.6, R144.3,
fkh-4, attf-2, aptf-4, lir-2, moe-3, dpl-1, pes-1, egl-27, glp-1, hlh-3, lin-32

Identifier: WBls:0000330
Parent terms: is a occurrent; is a C. elegans life stage occurring during gastrulation; part of gastrulating embryo Ce
